# ZNF624 (zinc finger protein 624)

Organism: Homo sapiens
Source: ChEA3 tissue library, cervix
Content: genes co-expressed with the factor in samples of this tissue

Co-expressed genes (300):
HSD11B1 FAM114A2 ZNF93 PDCD1LG2 SPATA6 DNAJB9 SAMTOR ZNF350 USP16 SPRED1 ATF2 ZUP1 ZNF92 USP12 RAB33A THAP1 ENTHD1 ATP6V1C1 TMEM38B CWF19L2 PARP11 ZFAND6 UFM1 AP1AR CCR7
MRPL50 CTC-359D24.3 TBC1D23 MORC3 CXCL9 TCHH CASP5 CLIC2 EOGT MUCL1 ABI1 PTCHD4 SYF2 PNRC2 KDM7A MSANTD3 TXNL1 CD274 PPIL4 SDE2 SNX16 GPBP1 RP11-133K1.1 GPATCH11 KBTBD8
CHI3L2 RARS2 CYP27A1 RP11-259P15.4 MMP7 STX7 JAK2 TRIM36 PAPSS1 FAM78B TGM5 TPRKBP2 WI2-1896O14.1 ATG5 RP11-477G18.1 SMIM30 TIGD7 CWC22 N4BP2 CTB-95D12.1 ZMYM5 KRABD5 POLK IFNAR1 CHMP2B
RNF38 IDO1 CD300LF RP3-486D24.1 SLAMF1 THAP12P9 TCEAL8 AC078899.1 MREG SPAST FMO4 RGL1 CEP135 KLHL28 RPS3AP44 MSANTD3-TMEFF1 RP3-425P12.4 SPART CERT1 LY75-CD302 CXCL13 PEX2 SLITRK3 HBP1 NPIPA3
ZNF681 MTCO1P11 IL2RA OSBPL8 CCL20 DCUN1D1 DYNC1I2 GBP3 FAM133CP ARB2A BLTP3B RPS7P14 PPIG SPTY2D1 RP11-79E3.1 CETN3 DYNC1I2P1 MS4A14 PLGRKT RP11-252I13.1 TMEM255B CHIC2 TPT1P11 L1TD1 DNAJB6
IFT74 TUT7 SAV1 SETP6 TSPAN2 WBP4 UBE2NL CD5L TOPORS CHMP5 CWC27 CMTM6 GTF2F2 ARL13B CEP170 CT45A11P IL26 AC013262.1 SPRR2G RPL29P7 RPL21P136 VRK2 RP11-3J10.7 AP000936.1 DCPH1
SLAMF7 CD40LG CDC42P2 GTF2F2P1 NAP1L4P3 STAM2 RP11-507K13.4 RP11-466C23.5 RP13-52K8.1 RP2 BZW1P1 PCMTD1P7 CELA1 CTD-2014B16.2 AC093698.1 ERHP1 AC090453.1 RPS26P21 BMP3 PSMC6 RP11-371E8.2 OR6C70 RPL37AP8 ARL4AP2 HMGB1P26
RPL23AP89 AC083863.5 RPL23AP77 FAM9A RP11-51L5.5 RBMX2P2 ARL4AP1 CDK17 SWT1 RP11-216N21.2 DNAJB4 NACAP2 ARFIP1 TMEM119 RP11-77O7.1 SLC25A5P6 HMGN1P8 ZNF682 GCH1 COX7B2 SFR1 RP11-156F23.2 GADD45A AP000361.2 ACOD1
RPL32P26 FMO6P CHST7 BCAP29 TIMM8AP1 RP11-1029M24.1 CASP3 CDC37L1 TNFAIP8 GIMAP6 SNX10 CTD-3145H4.1 GOLGA7 FABP3 GAPDHP49 NSUN3 RPL7P7 KB-226F1.5 CD300LB SMIM3 ANKRD22 HECA ARFGAP3 RP11-429P3.2 RAB8B
LDHAP1 AC002075.4 RPS27P29 CCDC82 PHF11 GALNT17 AC007238.1 RP11-613H2.2 PLEKHF2 SINHCAFP2 NLRP14 TBC1D15 DNAJB14 TMPRSS12 SCP2 CSRP3 RLF CSGALNACT2 B3GALNT1P1 DPH3 CLDND1 RP11-501C14.9 RPS23P10 KMT2E SESTD1
RP11-112J1.1 ARL8B VPS26A GUCY1B1 CYLC2 RP11-112N19.2 ZNF585B PRKD1 AC079325.6 SPAG9 TXN PAOX MOB1B RYBP RP4-633I8.3 SLAMF9 MDFIC INHBA COLGALT2 UBE2F FOLH1 RP11-363H12.1 SRP54 DYNLT3 SIGLEC5
TMEM50A RPL17P33 CD80 RP11-134E15.2 ENPP4 NFKB1 SUSD1 RUFY3 RPL5P23 RP11-119F7.3 FTH1P5 EIF1AXP1 DRC10 EEA1 IL10 STK17B RNF141 RP11-144C15.2 CYRIA XRN2 TIPRL PIK3CA NUB1 TNFAIP6 HMGB1P45
